CEBPZ (CCAAT enhancer binding protein zeta)
Homo sapiens, ChEA3 tissue library, brain

Content: genes co-expressed with the factor in samples of this tissue

Co-expressed genes (300):
CYB5AP4, RBMY2TP, CST9LP1, TAS2R41, AC009541.1, RPSAP26, PPP4R1, OR6R1P, NLRP14, ELOBP4, SPINT3, TRBV12-4, LCN6, RP11-646I6.3, MTND4P10, CYCSP43, KCNV2, HBEGF, WDR48, COG5, OR7A3P, OR2W5, TCF7L2, RP11-15D14.1, BTN1A1,
SLC25A6P3, CTC-359D24.3, CH507-216K13.1, TNPO1P1, PPP6R3, RRM1, CDCA7, FANCB, RP11-757O6.7, H2AZ1, RP11-335E8.1, CDC23, ZDHHC13, HSPD1, RP11-30B1.1, XRCC6, RP11-434D2.11, PRKDC, SDAD1P1, SRSF3, RMI1, TPP2, SUGT1P1, SMC3, RP11-86K22.1,
NPM1, CMB9-14B22.1, RP11-259P15.4, DUSP10, WEE1, PAXIP1, RP11-154P18.2, MTFR2, ZNF518B, SLC16A1, CUL4AP1, CHD1, BRCA2, ARHGEF26, RP3-520B18.1, MEIOB, PHF6, EIF3M, DCLRE1B, DDX18, MSH2, RBL1, PRIM2, HNRNPR, ABCE1,
CDCA7L, RBBP8, IDH1, CTD-2008P7.6, CYP4F23P, PSMA6, CDRT15P14, HMGN2, RP11-471L13.3, RPL7, PSMD14, SIRT7, CCAR1, FANCI, NOP58, ZNF644, RARS1, C6orf62, RP1-13D10.2, SUMO1, SET, PAICS, VRK2, GON4L, SRSF10,
HMGB1, NLGN4Y, TCL1A, ZNF286A, AC006042.8, SLAMF9, G3BP1, RP11-794P6.2, HAT1, SRSF10P1, OSTCP8, ZNF630, AC013267.1, BARD1, HELLS, RP11-453N18.1, RP11-537H15.4, SUPT16H, GNAI3, UTP15, SRSF2, KIF20B, CD300E, NUP88, SMC4,
EPRS1, AP000705.8, CWC27, PSMB1, MTERF3, CSE1L, RP11-113D6.10, PMS1, STIL, PLS1, GABRR3, RP11-157L3.11, RPGRIP1L, NHSL1, WAPL, TOR1AIP2, CISD1P1, ZNF252P, THOC2, ATAD5, ZC3HAV1, PSMA2, MORF4L1, REST, BLM,
RP11-351O1.4, WNK3, C5orf34, PRPF40A, C5orf46, TPX2, METAP2, PSMD10, SLC12A8, BRIP1, TARM1, RP11-51L5.5, CCT5, ZNF268, DDX21, RIN2, ENAH, ESF1, HEATR1, ZFP42, PCNX4, EVI5, SYNCRIP, PNN, CENPU,
PRDM5, LINC03124, DENND4C, APELA, ATAD2, FDPS, N4BP2, PRKD3, MRE11, SEPTIN11, EIF5B, ZNF121, MTCH2, KLHL28, TECRL, ME2, TERF1, NXNL2, DDX52, EPHA1, PSMA3, EIF2S1, ADH5, RRM2, VRK1,
COMMD10, ADNP, FAM111B, RSL1D1, LBR, TMX1, HSPD1P5, MCPH1, MASTL, NUP107, AQR, BRD7, DNAJC3, NAA15, IBTK, NASP, RP11-126O22.4, BRCA1, ECI2, PSMA4, DBI, ZNF518A, CYSLTR2, SQLE, GMNN,
KLKP1, SYT14, ZNF891, TRA2B, RPS27L, NDC1, ZNF426, PAFAH1B2, CTPS1, MCM4, WDR43, TCTN3, CRIPTO, HDAC2, MMS22L, CIP2A, EIF3E, ARHGAP11A, NME1, CLSPN, TRAPPC3L, WTAP, CCND2, CPSF2, POLE2,
LARS1, CDK1, SF3A3, POMP, DCLRE1C, RPL21, RDH16, MRPL13, XRN2, FEN1, SMC2, SLTM, GNL3, DNAJC19P5, ORC3, CENPN, SREK1, EXOSC8, AC084121.17, XRCC5, ECHDC1, FBXO22, SNX5, LARP7, MIER1,
OCLN, SSB, MTND4P5, INTS14, PA2G4, MAPK1IP1L, TMEM135, CWC22, MCM10, CEP135, USP3, SNRPG, NCAPG, PCNA, TRPM7, LYPLA1, MAD2L1, TSPAN6, HAUS1, TMPO, CMTM6, LINC01347, PGBD4, DONSON, MEIOC
